# double-strand break repair via nonhomologous end joining

Organism: Homo sapiens
Source: Gene Ontology annotations
Aspect: biological process
Evidence codes: IBA biological aspect of ancestor; IDA direct assay; IEA electronic annotation; IGI genetic interaction; IMP mutant phenotype; ISS sequence or structural similarity; NAS non-traceable author statement; TAS traceable author statement

The repair of a double-strand break in DNA in which the two broken ends are rejoined with little or no sequence complementarity. Information at the DNA ends may be lost due to the modification of broken DNA ends. This term covers instances of separate pathways, called classical (or canonical) and alternative nonhomologous end joining (C-NHEJ and A-NHEJ). These in turn may further branch into sub-pathways, but evidence is still unclear.

Genes annotated directly (34):
- KDM2A (lysine demethylase 2A): involved in, IMP PMID:21187428
- XRCC6 (X-ray repair cross complementing 6): involved in, NAS PMID:10207111; TAS PMID:15824061; IMP PMID:20383123; IMP PMID:26359349; 3 more
- PSMD14 (proteasome 26S subunit, non-ATPase 14): involved in, IMP PMID:22909820
- IFFO1 (intermediate filament family orphan 1): involved in, IMP PMID:31548606
- XRCC5 (X-ray repair cross complementing 5): involved in, NAS PMID:10207111; TAS PMID:15824061; IMP PMID:20383123; IDA PMID:26359349; 3 more
- MRE11 (MRE11 double strand break repair nuclease): involved in, IDA PMID:9651580; TAS PMID:9651580; IBA
- ATM (ATM serine/threonine kinase): involved in, TAS
- ATP23 (ATP23 metallopeptidase and ATP synthase assembly factor homolog): involved in, TAS PMID:10219089
- PRPF19 (pre-mRNA processing factor 19): involved in, IMP PMID:18263876
- LIG4 (DNA ligase 4): involved in, IDA PMID:12517771; IDA PMID:17290226; IDA PMID:19332554; IGI with TERF2 (occurs in chromosome, telomeric region) PMID:23275564; 4 more
- HMGB1 (high mobility group box 1): involved in, ISS
- RNF168 (ring finger protein 168): involved in, IDA PMID:27153538
- ASTE1 (asteroid structure-specific endonuclease 1): involved in, IMP PMID:34354233; IEA
- SETMAR (SET and mariner transposase domain methyltransferase): involved in, IDA PMID:16332963; IMP PMID:18263876; IMP PMID:21187428; IMP PMID:24573677; 1 more
- RNF8 (ring finger protein 8): involved in, ISS; IEA
- APLF (aprataxin and PNKP like factor): acts upstream of or within, IGI with PARP3 PMID:21211721 | involved in, IMP PMID:23689425
- POLM (DNA polymerase mu): involved in, TAS; IBA
- PAXX (PAXX non-homologous end joining factor): involved in, IMP PMID:25574025; IMP PMID:25670504; IMP PMID:25941166; IDA PMID:30250067; 2 more
- HMGB2 (high mobility group box 2): involved in, ISS
- PRKDC (protein kinase, DNA-activated, catalytic subunit): involved in, NAS PMID:10207111; TAS; IEA
- LMNA (lamin A/C): involved in, IMP PMID:31548606
- SMARCAL1 (SNF2 related chromatin remodeling annealing helicase 1): involved in, IMP PMID:26089390
- POLA1 (DNA polymerase alpha 1, catalytic subunit): involved in, IMP PMID:11470886
- PNKP (polynucleotide kinase 3'-phosphatase): involved in, IDA PMID:15385968; IDA PMID:28453785; IBA
- XRCC1 (X-ray repair cross complementing 1): involved in, IEA
- XRCC4 (X-ray repair cross complementing 4): involved in, IDA PMID:12517771; IDA PMID:15385968; NAS PMID:16439205; IDA PMID:17290226; 12 more
- CYREN (cell cycle regulator of NHEJ): involved in, IDA PMID:24610814; IBA; IEA
- ERCC4 (ERCC excision repair 4, endonuclease catalytic subunit): involved in, IMP (occurs in chromosome, telomeric region) PMID:14690602
- TP53BP1 (tumor protein p53 binding protein 1): involved in, IDA PMID:23333306; IDA PMID:23760478; IDA PMID:27153538; IDA PMID:28241136; 2 more
- POLL (DNA polymerase lambda): involved in, IMP PMID:19806195; IDA PMID:30250067; TAS; IBA
- DCLRE1C (DNA cross-link repair 1C): involved in, TAS; IBA
- NHEJ1 (non-homologous end joining factor 1): involved in, IMP PMID:16439204; IMP PMID:16439205; IDA PMID:17717001; IDA PMID:18158905; 8 more
- PARP3 (poly(ADP-ribose) polymerase family member 3): acts upstream of or within, IGI with APLF PMID:21211721
- ERCC1 (ERCC excision repair 1, endonuclease non-catalytic subunit): involved in, IMP (occurs in chromosome, telomeric region) PMID:14690602

Genes annotated directly: involved in, IBA (4):
- DNTT (DNA nucleotidylexotransferase)
- DCLRE1A (DNA cross-link repair 1A)
- DCLRE1B (DNA cross-link repair 1B)
- POLB (DNA polymerase beta)

Shown not to apply (2):
- NSMCE2 (NSE2 SUMO ligase component of SMC5/6 complex): involved in, IMP PMID:16810316
- SMC5 (structural maintenance of chromosomes 5): involved in, IMP PMID:16810316

Complexes and other annotated entities (4):
- DNA-dependent protein kinase complex: involved in, NAS PMID:10207111
- Ku70:Ku80 complex: involved in, NAS PMID:9362500
- ERCC1-XPF endonuclease complex: involved in, IMP (part of telomeric DNA-containing double minutes formation; occurs in chromosome, telomeric region; part of negative regulation of protection from non-homologous end joining at telomere; occurs in chromosome, telomeric region) PMID:14690602
- DNA ligase IV complex: involved in, IDA PMID:19332554

Further genes annotated to more specific terms (13):
TOPBP1, ERCC8, ERCC6, HELQ, LIG3, POLQ, ZBTB7A, HMCES, UVRAG, PLK1, ERCC6L2, NBN, RHNO1

Identifier: GO:0006303
Synonyms: NHEJ
Parent terms: is a double-strand break repair
Child terms with annotated genes: double-strand break repair via classical nonhomologous end joining (10); double-strand break repair via alternative nonhomologous end joining (9)
